Organism: Homo sapiens
Source: Enrichr library PFOCR Pathways 2023
Set type: genes read from a pathway figure of a published paper
Resource: https://pfocr.wikipathways.org/

Genes (18):
- JUN (Jun proto-oncogene, AP-1 transcription factor subunit)
- IRAK4 (interleukin 1 receptor associated kinase 4)
- IRAK2 (interleukin 1 receptor associated kinase 2)
- FADD (Fas associated via death domain)
- IRAK1 (interleukin 1 receptor associated kinase 1)
- BTK (Bruton tyrosine kinase)
- ECSIT (ECSIT signaling integrator)
- IRF3 (interferon regulatory factor 3)
- TIRAP (TIR domain containing adaptor protein)
- TRAF6 (TNF receptor associated factor 6)
- MYD88 (MYD88 innate immune signal transduction adaptor)
- MAP4K4 (mitogen-activated protein kinase kinase kinase kinase 4)
- CD14 (CD14 molecule)
- TAB2 (TGF-beta activated kinase 1 (MAP3K7) binding protein 2)
- CXCL10 (C-X-C motif chemokine ligand 10)
- TOLLIP (toll interacting protein)
- TRAF2 (TNF receptor associated factor 2)
- MAP3K1 (mitogen-activated protein kinase kinase kinase 1)

Set: PMC3572906 F3
Study: PMC3572906
